Organism: Homo sapiens
Source: ChEA3 tissue library, lymphatic
Content: genes co-expressed with the factor in samples of this tissue

Co-expressed genes (300):
RP3-369A17.6, AURKC, PIWIL4, ADGRE4P, PABPN1L, RP11-497J7.2, RP11-296A16.1, RP5-874C20.8, TH, INMT-MINDY4, RP11-730G20.2, DEFB124, EPO, AMPD1, RP11-146E13.5, MYL2, PFN4, S100A6, RASGEF1C, WASHC3, ASIP, ARPC4-TTLL3, FRMPD4, IGHV5-51, SPMIP6,
RP11-578F21.6, ZNF833P, IGLV8-61, TMEM59, TRAV16, SLN, PGC, S100A9, FGF16, VASP, LA16C-60H5.7, MCF2, SYN1, PTPRN, RNF130, MKX, GLYATL2, CFAP46, SPAG7, ZNF696, CD81, RPS16, TOP6BL, UBE2M, FAIM2,
AQP11, IRX6, HFM1, TBX6, EBF3, EIF2B3, OSMR, NICN1, LRRC23, C7, TRIM63, METTL9, PCYT1B, ZFP37, UNC45B, RPL28, KCNQ4, ADGRB3, ELP4, EFHB, AUP1, MAP1LC3C, PPP1R3F, KCNK2, C3,
MYF6, TMIGD3, MAP7D1, XPNPEP2, MFGE8, ATP5MF-PTCD1, LYG1, PRPH, PMF1-BGLAP, DNAAF11, AC007192.4, NHEJ1, RARRES2, LGALS12, TREM2, GFAP, CTD-2369P2.10, TNNI1, TMEM255A, TEX264, AC002985.3, FCN3, RNF25, BEGAIN, ANKZF1,
INTS10, FXYD6-FXYD2, EIF1, PRMT1, TRAV8-2, ZNF771, CHURC1-FNTB, CNGB1, ACTN2, LRRC2, LRRC24, TDRD3, KLHL30, RP11-10F11.4, TAAR7P, DNM1P24, RP11-10A7.1, RP11-397A15.4, SEPTIN14P21, HIGD1AP5, MED13P1, COP1, RP11-556G22.1, RP11-386B1.1, TNNT2,
SPAG4, TRDJ1, RP11-817O13.1, MYBPC2, PHB1P17, CTC-575C13.3, CTD-2007F2.1, HMGN1P34, RP11-213N20.1, RP11-677O4.5, GS1-466O4.5, CTD-2206G10.2, KB-1125A3.14, RFC3P1, CTC-369M3.1, BRD9P1, TRIM60P11Y, RP11-480D4.5, OR4Q2, AC113618.2, DBIP1, RP1-232L24.1, PSD, MTMR14, HSPA8P17,
RP11-231C14.8, USP17L12, NENFP3, RP11-616M22.10, VN1R25P, USP17L21, RP11-5C23.4, KRTAP13-5P, RP11-790I12.3, RP11-768G3.1, SERPINA7P1, RPS27P5, NPM2, OR51A6P, RP11-573M3.4, PIGPP2, RP5-964H19.4, B3GNT2P1, RP11-796L2.1, RPL23AP76, RP11-639F1.1, AC007557.5, AC062016.3, AC097463.2, RP11-401E14.3,
CTA-21C21.1, CTC-281M20.3, UBA52P9, RP1-90J20.10, RP11-24P24.1, PRDX3P3, MRPS17P3, CRYGGP, CYCSP27, UBL5P1, PARP6, SNRPGP6, RP11-16O13.1, RP11-1081L13.5, RP11-26F2.2, LXN, MED15P3, SUMO2P5, RPL37P4, NEK11, TOMM22P3, DEFB108A, RP11-160K17.1, ZNF114P1, RP11-433B3.1,
NDUFB4P4, RP5-1051D14.2, RP11-360K13.2, RP11-521F1.1, AC008173.1, HIGD1AP2, RP11-183C12.1, OR51A8P, RP11-373F14.2, ARAFP3, KRTAP2-5P, RP11-123G9.1, AC023274.6, NAP1L4P2, BUD31P1, LL0XNC01-177E8.2, RP3-437C15.2, RP3-461P17.6, MAS1LP2, RP11-441G8.1, RP11-693I21.1, AC004866.3, SURF6P1, TOMM22P4, BECN1P2,
CTC-258N23.3, MTCYBP9, MTND5P41, OR2AL1P, RP11-331O9.2, RP11-344N17.2, RP11-421B23.2, RP11-56P9.8, RP5-1004I9.2, SEPTIN14P24, TRBV22OR9-2, CYP3A137P, RP11-118G23.4, RP11-12D5.3, RP11-317O24.3, SPTLC1P3, RP11-402D21.3, NTF6G, OR5AL2P, RP1-57E3.1, FGFR1OP2P1, CTC-512J14.1, AC009965.1, RP11-218D6.3, EIF4A1P12,
OR8K2P, RP11-380D15.2, RP11-856M7.7, B4GALNT2P1, CYP3A54P, RP11-2G1.3, RP11-432M8.15, RP3-393B19.1, USP9YP12, CYCSP30, AC114755.2, AC009491.2, AC063976.2, AP000244.11, IGHVIII-5-1, IGLVI-42, RP1-91N13.1, RP11-21I4.4, RP11-341A22.1, RP11-97I14.1, RP11-989E6.1, TRIM60P3Y, USP9YP25, ZNF736P3Y, OR4U1P,
ABC8-43014700C16.1, AC004386.3, AC005042.1, AC005176.3, AC006366.3, AC006390.4, AC006499.9, AC006989.2, AC007322.5, AC007967.2, AC008622.1, AC008641.1, AC009121.1, AC009161.1, AC010086.5, AC010141.6, AC010518.2, AC011380.1, AC012363.1, AC016734.1, AC018902.1, AC022210.1, AC026185.1, AC026449.1, AC055866.1

Transcription factor: ZNF572 (zinc finger protein 572)
